Set: MPZL2
Species: Homo sapiens
Database: Harmonizome dataset Pathway Commons Protein-Protein Interactions
Description: myelin protein zero-like 2. Thymus development depends on a complex series of interactions between thymocytes and the stromal component of the organ. Epithelial V-like antigen (EVA) is expressed in thymus epithelium and strongly downregulated by thymocyte developmental progression. This gene is expressed in the thymus and in several epithelial structures early in embryogenesis. It is highly homologous to the myelin protein zero and, in thymus-derived epithelial cell lines, is poorly soluble in nonionic detergents, strongly suggesting an association to the cytoskeleton. Its capacity to mediate cell adhesion through a homophilic interaction and its selective regulation by T cell maturation might imply the participation of EVA in the earliest phases of thymus organogenesis. The protein bears a characteristic V-type domain and two potential N-glycosylation sites in the extracellular domain; a putative serine phosphorylation site for casein kinase 2 is also present in the cytoplasmic tail. Two transcript variants encoding the same protein have been found for this gene. [provided by RefSeq, Jul 2008] (NCBI Entrez Gene Database, 10205)
Link: http://www.ncbi.nlm.nih.gov/gene/10205
Set type: interacting protein
Association: protein-protein associations from low-throughput or high-throughput protein-protein interaction data
Measurement: association by data aggregation

Genes (49):
ABCC4, ADGRL4, ATF4, ATP1B3, ATP6V0A2, BSG, CD40, CD47, CD59, CD63, CLDND1, EMP1, EMP3, FAP, GLMP, HGSNAT, HNF4A, ICAM2, IL13RA2, LAMP1, LAMP2, LNPEP, MEST, MPZL1, MPZL3,
NPC1, NPTN, PACC1, PLPP2, PRNP, PTPRJ, SCARB2, SLC11A2, SLC12A2, SLC15A4, SLC29A1, SLC36A4, SLC3A2, SLC43A3, SLC46A1, SLC7A1, SLC9A7, SLCO3A1, SPPL2A, SYPL1, TMEM181, TMEM87A, TSPAN3, UBC
